Therapeutic Target Database, successful target

Drugs by highest clinical status
Approved: Avacopan (antagonist)
Phase 2: PMX-53 (modulator)
Discontinued in Phase 2: NN8209 (modulator)
Discontinued in Phase 1: NN8210 (modulator)
Preclinical: PMX205
Investigative: RPR121154 (antagonist); W54011 (antagonist); C5aR pepducins (modulator); NDT9520492 (antagonist)

Function: The ligand interacts with at least two sites on the receptor: a high-affinity site on the extracellular N-terminus, and a second site in the transmembrane region which activates downstream signaling events. Receptor activation stimulates chemotaxis, granule enzyme release, intracellular calcium release and superoxide anion production. Receptor for the chemotactic and inflammatory peptide anaphylatoxin C5a.
Class: GPCR rhodopsin
Synonyms: CD88; C5aR; C5a-R; C5a anaphylatoxin chemotactic receptor 1; C5R1
Gene: C5AR1
Target: C5a anaphylatoxin chemotactic receptor (C5AR1)
